Set: GOMF_BETA_N_ACETYLGLUCOSAMINYLGLYCOPEPTIDE_BETA_1_4_GALACTOSYLTRANSFERASE_ACTIVITY
Species: Mus musculus
Database: MSigDB 2026.2.Mm, GO molecular function
Description: beta-N-acetylglucosaminylglycopeptide beta-1,4-galactosyltransferase activity
Exact source: GO:0003831

Members (6):
- B4galt7 (beta-1,4-galactosyltransferase 7)
- B4galt1 (UDP-Gal:betaGlcNAc beta 1,4- galactosyltransferase, polypeptide 1)
- B4galt2 (UDP-Gal:betaGlcNAc beta 1,4- galactosyltransferase, polypeptide 2)
- B4galt4 (UDP-Gal:betaGlcNAc beta 1,4-galactosyltransferase, polypeptide 4)
- Wdfy3 (WD repeat and FYVE domain containing 3)
- B4galt3 (UDP-Gal:betaGlcNAc beta 1,4-galactosyltransferase, polypeptide 3)
